# STAT5A

Organism: Homo sapiens
Source: Enrichr library Enrichr Submissions TF-Gene Coocurrence
Set type: genes that most often occur with a transcription factor in gene lists submitted by users
Resource: http://amp.pharm.mssm.edu/Enrichr

Genes (299):
SRC JAK1 IRS2 XBP1 ID3 AHR PML DNPEP HHAT FKBP5 TAP2 PIM1 MVP STAT6 SMAD7 PDPK1 TNF NDRG1 STING1 PDE4B UBA7 RUNX1 ACTN1 BTG1 LGALS3
PLAU RGS2 ANXA2 PTP4A3 AHNAK CD82 PIK3CD STAT3 B2M FERMT3 PIK3R1 SOCS2 IL1R1 CEBPA TRAF3 PRKCB C3 CTSC ATF3 PRNP IGFBP4 TGM2 ETS1 PTGS2 NFKB1
KLF2 CEBPB ID2 VEGFA STAT1 TXNIP MYC NR3C1 FOSL1 MAP3K8 CTDSP2 CCND2 CAV1 PPP1R15A NFKB2 CTSH PLEK JAK3 IER3 NR4A1 FOXO3 PRG2 IFIT3 FOSL2 ZFP36L1
SLC40A1 LGALS9 CCND1 TNFRSF14 SMAD3 PRKCD TIMP1 CLU CFLAR IKBKE STAT2 CD40 NFKBIA JUN GATA2 CXCL2 IRF7 GBP2 HCK SDC4 SOCS3 SPP1 ARHGEF2 DUSP6 PARP14
PKN1 REL CCN2 EGFR DDR2 AURKB CXCL8 MYH9 TGFBI CAPG EGR2 CD14 CEBPD KLF6 IRF8 HMOX1 PHLDB1 RUNX3 CD83 NIBAN1 POLR1G IFIH1 ABCA1 IKZF1 STAT4
CSF1R BCL3 EGR1 G0S2 STAT5B CXCL1 FTH1 TFRC RAC2 DUSP5 NAMPT STOM LCP1 ANXA1 ADGRE5 DDIT4 GSN PRDM1 DUSP1 PXDN CSTB TIMP3 LYN CCL2 TAP1
FOXO1 GDF15 IFITM1 SPI1 ISG20 VIM ACSL1 GADD45B BCL6 PDGFRB SERPINE1 DPYSL2 NFKBIZ RIGI PDGFB NFIL3 APOE SLC15A3 IFITM3 FANCA SGK1 PLPP3 IL1B THBS1 TGFBR3
S100A4 BCL2 MT2A CCL5 HSPB1 TNS1 MYB SRGN VDR RXRA MGLL ISG15 TAGLN2 TNFRSF1B IL15RA CXCR4 SLC1A5 LAPTM5 PRKCSH FN1 MRTFA HOOK2 LEF1 ZEB2 DLC1
LSP1 FCGRT BST2 SYK EPAS1 LITAF NFATC1 KIT BTG2 TNFRSF9 CTSS CORO1A IFIT2 ETS2 ARPC1B CDKN1A JUND PTGER4 PPARG CD274 SREBF1 VSIG2 CDH1 IFI35 FASN
TRAF1 FAS INPP5D HOOK1 KLF4 RARA LGALS1 IL6 LRIG1 FYN FOS PSMB9 RELB SLC7A5 TSC22D3 PFKFB3 LIF COL1A1 BIRC3 PSMB8 TGFB1 ITGB2 IL6ST RASSF5 ITGA5
BCL2L1 PTPN1 RELA GAS7 MAFF ZFP36 TNIP1 SOD2 CD74 TNFAIP2 NOTCH1 NCOA3 EFNA2 SLC2A3 JAK2 S100A10 IRF5 TNFSF10 PLAUR SIRPA IFNGR2 NUPR1 BHLHE40 ID1 ARHGDIB
IRF4 SOCS1 TNFAIP3 TGFBR2 CAVIN1 GADD45A TINAGL1 GYPC JUNB CXCL10 CSF1 HIF1A ITM2C LMNA PTPN6 IRF1 SOX4 CCND3 CD44 ICAM1 LGALS3BP TNC IL7R SERPINB8
